HOXB5 (homeobox B5)
Homo sapiens, ChEA3 tissue library, all tissues

Content: genes co-expressed with the factor in samples of this tissue

Co-expressed genes (300):
HOXB6, SLC5A7, PRPH, HOXB8, HOXB3, HOXA5, HOXC4, HOXA4, HOXB4, HOXB9, HOXD3, HOXD4, AC009336.19, ECEL1P1, FOXD1, HOXB7, NAPRT, RP11-91P24.3, GLRA2, HOXB2, COPZ2, HOXA6, HOXA3, HOXC5, DPYSL3,
CALHM6, ARHGAP23, TRNP1, FOXL1, ETS2, SLC18A3, SCAF1, ALKBH6, SCARF2, CREB3L1, SH3GL1P2, MAB21L2, PRRC2B, PXDN, ZMIZ1, FBXL19, DEAF1, RAI1, MPL, AP2B1, H2BC3, ZNF703, FOXF1, CSNK1E, RHBDF1,
MARCHF4, YDJC, AGRN, CIC, TOR4A, JCAD, FOXC1, INF2, ACTN4, PTMS, H2AC19, ATN1, CCND1, ONECUT2, SLC6A5, CHRM2, CEP170B, PRR12, TMEM132E, PSCA, CELSR3, MGAT4B, SPTAN1, BCAR1, PGM5P4,
RP11-432N13.2, SH3BP4, SLC4A2, SEC61A1, TBX2, CDC42BPB, CELF3, AVP, RILP, GNB1, COL6A3, LAMP5, HOXA9, CAPN5, PLXNA3, AKT1S1, TAOK2, L1CAM, MPRIP, CKAP4, UBA1, P3H4, BAHCC1, PRRC2A, SYDE1,
SF3A2, XPR1, NIBAN2, NGFR, HOXA10, PCDHGB5, LASP1, GPC1, PLXNB2, TRPA1, INPPL1, GAS6, NCOR2, DCX, KNOP1P2, SART1, GNA11, GPRIN1, NEFL, MARVELD1, COL6A1, TRIO, MROH6, FBRSL1, IGLON5,
EHD2, TRBV4-3, GPSM1, CAVIN1, FAM168B, UGT1A10, SMAD3, ITGB1, HNRNPUL1, GOLM1, MBOAT7, CDK16, ZNF664, BCAP31P1, PDE5A, TNRC18, AFAP1, CAPNS1, HSPA12A, GTF2IP4, MNX1, EMILIN1, CTIF, NT5DC2, MYO1C,
SHC1, BDNF, PLCD3, TIMP2, PLXNA1, ABL1, SAMD4B, CHPF2, ZNF503, NHERF2, FSCN1, DYNC1H1, HOXA1, ARHGEF17, KDM5C, HOXC6, MAST2, ZNF865, GALNT5, COL4A2, ZNF768, LOXL1, SH3PXD2A, MXRA8, C9orf43,
SCN9A, HOXD9, DVL3, ARHGAP35, EFEMP2, HOXA2, ANKRD52, ZC3H7B, SERPINB6, GJD3, KDELR1, NID2, DIPK1B, AGAP1, DCHS1, BDKRB2, GRIN2D, GFRA1, SDF4, EPN1, IRS1, TMEM158, MST1R, PLAT, SRCAP,
PKD1P1, TSC2, STRN4, ZDHHC8, ATXN2L, DKK3, LGALS4, WIZ, CHD3, CD248, IFT54, MYH14, CDH24, CDKN2A, MEGF8, TSPAN4, ZBTB12, SHB, CALU, HOXA7, MAMDC4, RBFOX2, HOXD10, ARHGAP33, ARL6IP4,
POLRMT, U2AF2, RP11-359E7.3, ACAP3, HCFC1, NEFM, NEURL4, RTL6, UBE2M, NEO1, HS6ST1, TBC1D10B, GRP, KIRREL1, MAZ, DBN1, MEOX2, IRS4, LOXL2, LRP5, SRRM2, PARVA, RBM42, DVL1, LMNB2,
HDLBP, FBRS, CAPN15, CAMSAP3, CAPN2, FAM171A2, ZNF358, MAP4, EIF4G3, SELENON, GIPC1, WRNIP1, SUPT5H, ADGRA2, F2R, CRIM1, CRACD, KHSRP, DUSP8, CHST13, HNRNPL, TAF15, PTPRS, RNF40, SNX3,
RAC3, SKI, CD151, CIZ1, VEGFC, DYTN, ZCCHC14, LMNA, CDX2, NTSR1, TTYH3, COL1A1, CHERP, TMEM54, ERF, IRAK1, SMTN, CDC42EP1, FKBP10, FASTK, ELFN2, AC234582.1, PIK3R2, RTN4, HOXD1
